# ONECUT1 (one cut homeobox 1)

Organism: Homo sapiens
Source: ChEA3 tissue library, pancreas
Content: genes co-expressed with the factor in samples of this tissue

Co-expressed genes (300):
RP11-206P5.2, FDCSP, CSN3, TNFSF14, ORM2, SLC38A11, GRM5, S100A1, WNK2, SCUBE2, ITIH5, RHEX, OR5V1, OR10W1, MST1L, SEC14L4, RP5-875O13.7, AP000349.1, AP000349.2, B4GALNT4, OR12D1, SCTR, COL9A2, RP11-241F15.9, ONECUT2,
ORM1, SHC2, PKHD1, PLEKHS1, CSPP1, MMP11, MST1P2, SPEG, ESPNP, MSRB1P1, PRDM16, KIF12, DZIP1, OR10Q1, PPP1R2P2, COL27A1, CATSPERT, ADRA2C, EVC, TMEM63A, FGFR4, C1RL, FGFR3, RP5-1187M17.10, TTYH1,
SPATC1, PYDC1, AMH, OR10J6P, CFAP221, TAFA5, SEMA6A, RP5-966M1.6, COL8A1, RBPMS, CERCAM, CTD-2005D20.1, RARRES2, RP11-419N10.6, TRIM46, RP11-310H4.6, FILIP1L, RP11-692C24.3, CTD-3030D20.1, SERPING1, ZSWIM4, SUCNR1, TSPOAP1, SNCAIP, EVC2,
SLC19A3, ASAP3, FARP1, LDHAL6EP, ADORA1, HGFAC, SEMA6C, OBSL1, TDRD10, CPB2, GALNT9, BAAT, ZNF618, PALM3, HNF1B, FAM149A, FRMD4A, CCN2, PRR36, MST1, RRBP1, RPL12P3, ACSM3, ADAMTS7P1, LRRC75B,
MYL5, SLC28A3, SPTBN5, ADAMTS10, PLXNB1, ZNF69, PLD1, SLC17A4, EBF4, AEBP1, EFEMP2, CILP2, NKD2, SNX18P12, ANXA9, ADAMTS7, PBX1, IFT140, ZNF736P4Y, TBC1D16, SFRP5, CDK18, ZNF532, COL11A1, TMEM183AP1,
SLC49A3, TMPRSS5, NBPF14, CHRD, PCOLCE, OR5AK2, TLE2, SHANK2, DDX6P1, PLEKHB1, MFAP2, ITIH4, CRISP2, SLC27A1, REG1CP, FRAS1, NBPF15, ASPN, RPL34P3, POLR2J3, TMF1P1, RAB11FIP4, ARHGEF40, AC139712.2, ZNF609,
RP11-688H10.1, SORBS2, CCDC8, SETDB1, RABL2B, SLC38A3, RBPJL, COL4A5, CTNND2, AKAP8L, COL10A1, RADIL, WDR72, BP-21264C1.1, FGFR2, SLC22A23, RP11-331F4.4, AFDN, CYP21A1P, ZNF469, CCDC198, PLIN5, C1QTNF3, MAGI1, OR7E161P,
DDI1, MEX3A, ZNF692, CDH12P4, CUX2, COL18A1, VGLL4, BCL7A, FAM193B, SBK1, RP11-1267H10.1, C2orf72, LARGE1, ALAD, TEAD2, SCUBE3, ITIH2, DNAJB13, CGN, TRIM50, SNRPGP15, OR6M2P, THBS3, HUNK, MYH7,
C1QTNF5, LRRN2, GDPD5, DCDC2, OLFML3, AC068042.1, SLC27A3, NUS1P2, RP11-34E5.4, MMP15, KDM5B, ZNF704, TRPM8, ARSD, FBLIM1, BICDL2, RASSF9, MIPEPP1, NCKAP5L, ARHGEF38, ATP5F1EP1, C1orf198, ZDHHC1, OR12D2, PLA2G6,
TRPV6, SERPINF1, DUOX1, HOGA1, ANK3, ELF3, AC004066.2, LYPD6B, AQP12A, EFNA1, FSTL1, RP11-344E13.1, RP11-514P8.6, RP13-644M16.1, GRAMD1A, CYP2C9, AQP12B, NEB, NRG3, KIAA0319L, TYRO3, DACT2, CLDN6, PCDHB2, PIWIL4,
REC8, RP11-241F15.1, CNTNAP2, NLGN4X, ESPN, PTPRG, SMO, LTO1P1, GOLGA8B, OBSCN, LRRN1, AC104772.1, ARSLP1, MZF1, P3H1, OR1X5P, PCBP4, LYPD6, VANGL2, IGFALS, OR5G4P, LIMK2, GABPB2, PHOX2A, RABL2A,
MAN2B1, RHOU, LBP, DCAF5, SRCIN1, PDE1C, SLC25A29, NINL, SLC4A4, RGL3, STOX2, STAP2, DNAH10OS, IDUA, KCND2, RP11-468N14.6, ZNF444, UPK3BL1, PLCD1, ITGA11, IGSF3, SMIM10L2B, ACAA1, TCF7L1, INTS3
